GO term: 2 iron, 2 sulfur cluster binding
Species: Arabidopsis thaliana
Database: Gene Ontology annotations
Description: Binding to a 2 iron, 2 sulfur (2Fe-2S) cluster; this cluster consists of two iron atoms, with two inorganic sulfur atoms found between the irons and acting as bridging ligands.
Identifier: GO:0051537
Synonyms: 2 Fe 2 S cluster binding; 2 iron, 2 sulphur cluster binding; 2Fe-2S cluster binding; diiron disulfide cluster binding; diiron disulphide cluster binding; iron-sulfur cluster 2Fe-2S binding
Parent terms: is a iron-sulfur cluster binding
Aspect: molecular function
Evidence codes: IBA biological aspect of ancestor; IDA direct assay; IEA electronic annotation; IPI physical interaction

Genes annotated directly (4):
- NEET (2 iron, 2 sulfur cluster binding protein): enables, IPI with Fe2S2 iron-sulfur cluster PMID:22562611; IEA; IBA
- GRX4 (glutaredoxin 4): enables, IDA PMID:26483494
- FdC1 (2Fe-2S ferredoxin-like superfamily protein): enables, IDA PMID:20966083; IEA
- AT5G18400 (Cytokine-induced anti-apoptosis inhibitor 1, Fe-S biogenesi): enables, IDA PMID:23754812; IEA

Genes annotated directly: enables, IEA (30):
- AAO2 (aldehyde oxidase 2)
- AAO3 (abscisic aldehyde oxidase 3)
- ACD1 (Pheophorbide a oxygenase family protein with Rieske 2Fe-2S domain-containing protein)
- ACD1-LIKE (ACD1-like protein)
- AO1
- AO4 (aldehyde oxidase 4)
- AT1G50780 (2Fe-2S ferredoxin-like superfamily protein)
- AT1G71500 (Rieske (2Fe-2S) domain-containing protein)
- AT3G07480 (2Fe-2S ferredoxin-like superfamily protein)
- AT4G29890 (choline monooxygenase, putative (CMO-like))
- AT4G32590 (2Fe-2S ferredoxin-like superfamily protein)
- AT5G09830 (BolA-like family protein)
- AT5G13430 (Ubiquinol-cytochrome C reductase iron-sulfur subunit)
- AT5G13440 (Ubiquinol-cytochrome C reductase iron-sulfur subunit)
- CH1 (Pheophorbide a oxygenase family protein with Rieske 2Fe-2S domain-containing protein)
- FD1 (ferredoxin 1)
- FD3 (ferredoxin 3)
- FD4 (ferredoxin 4)
- FdC2 (2Fe-2S ferredoxin-like superfamily protein)
- FED A (2Fe-2S ferredoxin-like superfamily protein)
- MFDX1 (mitochondrial ferredoxin 1)
- MFDX2 (MITOCHONDRIAL FERREDOXIN 2)
- PETC (photosynthetic electron transfer C)
- PnsB3 (NDH-dependent cyclic electron flow 1)
- SDH2-1 (succinate dehydrogenase 2-1)
- SDH2-2 (succinate dehydrogenase 2-2)
- SDH2-3 (succinate dehydrogenase 2-3)
- TIC55-II (translocon at the inner envelope membrane of chloroplasts 55-II)
- XDH1 (xanthine dehydrogenase 1)
- XDH2 (xanthine dehydrogenase 2)

Genes annotated directly: enables, IBA (8):
- ISU2 (ISCU-like 2)
- ISU3 (ISCU-like 3)
- AT2G36260 (Iron-sulfur cluster biosynthesis family protein)
- AT2G16710 (Iron-sulfur cluster biosynthesis family protein)
- BIO2 (Radical SAM superfamily protein)
- AT5G03905 (Iron-sulfur cluster biosynthesis family protein)
- FH (frataxin-like protein)
- ISU1 (SufE/NifU family protein)
